Organism: Homo sapiens
Source: Harmonizome dataset CTD Gene-Chemical Interactions
Set type: chemical
Association: gene-chemical associations by manual literature curation
Measurement: association by literature curation

Genes (16):
- BAG3 (BAG cochaperone 3)
- BAX (BCL2 associated X, apoptosis regulator)
- BCL2 (BCL2 apoptosis regulator)
- BCL2L1 (BCL2 like 1)
- BCL2L11 (BCL2 like 11)
- BECN1 (beclin 1)
- BID (BH3 interacting domain death agonist)
- CASP3 (caspase 3)
- CASP7 (caspase 7)
- CASP8 (caspase 8)
- CASP9 (caspase 9)
- KRT18 (keratin 18)
- MCL1 (MCL1 apoptosis regulator, BCL2 family member)
- MKI67 (marker of proliferation Ki-67)
- PMAIP1 (phorbol-12-myristate-13-acetate-induced protein 1)
- SQSTM1 (sequestosome 1)

Gene set: ABT-737
Link: http://ctdbase.org/detail.go?type=chem&acc=C501332
